# familial medullary thyroid carcinoma

Organism: Danio rerio
Source: Alliance of Genome Resources disease annotations
Evidence codes: IEA electronic annotation

A thyroid gland medullary carcinoma that has material basis in a mutation in the RET gene on chromosome 10. Familial MTC can also be caused by mutations in the NTRK1 gene located on 1q21-q22.

Associated genes (3):
- prlra (prolactin receptor a): implicated via orthology, IEA based on Prlr (Mmu)
- ret (ret proto-oncogene receptor tyrosine kinase): implicated via orthology, IEA based on RET (Hsa), Ret (Mmu)
- prlrb (prolactin receptor b): implicated via orthology, IEA based on Prlr (Mmu)

Identifier: DOID:0050547
Synonyms: familial medullary thyroid cancer; FMTC; MEN2A and FMTC; MTC; MTC1
Parent terms: is a multiple endocrine neoplasia type 2A; is a autosomal dominant disease; is a medullary thyroid carcinoma
